Organism: Mus musculus
Source: miEAA, GO Annotations indirect mature

microRNAs (3):
mmu-miR-328-3p, mmu-miR-129-5p, mmu-miR-686

microRNA set: positive regulation of chromosome organization (GO:2001252)
